# CGP-029482

Organism: Homo sapiens
Source: Probes & Drugs

Targets (10):
- PRKACA (protein kinase cAMP-activated catalytic subunit alpha): biochemical pActivity 4.8
- LCK (LCK proto-oncogene, Src family tyrosine kinase): biochemical pActivity 4.96
- CSNK2A3 (casein kinase 2 alpha 3): biochemical pActivity 6.59
- DYRK1A (dual specificity tyrosine phosphorylation regulated kinase 1A): biochemical pActivity 5.1
- PRKACB (protein kinase cAMP-activated catalytic subunit beta): biochemical pActivity 4.8
- CSNK2A1 (casein kinase 2 alpha 1): inhibitor; biochemical pActivity 6.41
- CSNK2B (casein kinase 2 beta): biochemical pActivity 6.59
- CSNK2A2 (casein kinase 2 alpha 2): biochemical pActivity 6.59
- GSK3B (glycogen synthase kinase 3 beta): biochemical pActivity 4.85
- PRKACG (protein kinase cAMP-activated catalytic subunit gamma): biochemical pActivity 4.8
